Organism: Rattus norvegicus
Source: miEAA, GO Annotations indirect mature

microRNAs (1):
- rno-miR-290

microRNA set: postsynaptic endosome (GO:0098845)
